# voltage-gated monoatomic ion channel activity involved in regulation of presynaptic membrane potential (GO:0099508)

Organism: Homo sapiens
Source: miEAA, GO Annotations indirect mature

microRNAs (71):
- hsa-miR-106a-5p
- hsa-miR-106b-5p
- hsa-miR-1233-3p
- hsa-miR-1271-3p
- hsa-miR-17-5p
- hsa-miR-1914-5p
- hsa-miR-20a-5p
- hsa-miR-20b-5p
- hsa-miR-221-5p
- hsa-miR-2682-5p
- hsa-miR-302a-3p
- hsa-miR-302b-3p
- hsa-miR-302c-3p
- hsa-miR-302d-3p
- hsa-miR-302e
- hsa-miR-3127-3p
- hsa-miR-339-5p
- hsa-miR-34b-5p
- hsa-miR-3613-3p
- hsa-miR-372-3p
- hsa-miR-373-3p
- hsa-miR-4263
- hsa-miR-4279
- hsa-miR-449c-5p
- hsa-miR-4509
- hsa-miR-4514
- hsa-miR-4642
- hsa-miR-4645-5p
- hsa-miR-4668-3p
- hsa-miR-4673
- hsa-miR-4692
- hsa-miR-4720-5p
- hsa-miR-4722-5p
- hsa-miR-4744
- hsa-miR-4783-5p
- hsa-miR-4799-3p
- hsa-miR-4799-5p
- hsa-miR-5003-3p
- hsa-miR-512-3p
- hsa-miR-518b
- hsa-miR-5193
- hsa-miR-519d-3p
- hsa-miR-520a-3p
- hsa-miR-520b-3p
- hsa-miR-520c-3p
- hsa-miR-520d-3p
- hsa-miR-520e-3p
- hsa-miR-526b-3p
- hsa-miR-548au-3p
- hsa-miR-548c-3p
- hsa-miR-548u
- hsa-miR-550a-3-5p
- hsa-miR-550a-5p
- hsa-miR-550b-2-5p
- hsa-miR-556-3p
- hsa-miR-5588-5p
- hsa-miR-574-5p
- hsa-miR-576-5p
- hsa-miR-660-3p
- hsa-miR-6749-3p
- hsa-miR-6756-3p
- hsa-miR-6779-3p
- hsa-miR-6845-3p
- hsa-miR-6867-5p
- hsa-miR-6889-3p
- hsa-miR-7113-3p
- hsa-miR-7161-5p
- hsa-miR-8073
- hsa-miR-93-3p
- hsa-miR-93-5p
- hsa-miR-933
